GO term: monoacylglycerol lipase activity
Species: Xenopus tropicalis
Database: Gene Ontology annotations
Description: Catalysis of the reaction: a monoacylglycerol + H2O = a fatty acid + glycerol + H+.
Identifier: GO:0047372
Parent terms: is a lipase activity; is a carboxylic ester hydrolase activity
Aspect: molecular function
Evidence codes: IBA biological aspect of ancestor; IEA electronic annotation; ISS sequence or structural similarity

Genes annotated directly (2):
- abhd12 (abhydrolase domain containing 12): enables, IEA; ISS
- lipe (lipase, hormone-sensitive): enables, IEA

Genes annotated directly: enables, IEA; IBA (4):
abhd16a, abhd2, abhd6, mgll

Genes annotated directly: enables, IBA (5):
- abhd1 (abhydrolase domain containing 1)
- abhd15 (abhydrolase domain containing 15)
- abhd3 (abhydrolase domain containing 3)
- LOC100492072 (abhydrolase domain containing 15)
- mest (mesoderm specific transcript)
